Organism: Saccharomyces cerevisiae
Source: YeastEnrichr library PPI Hubs BioGRID 2018
Set type: interaction partners of the named gene

Genes (116):
SPP381, NAM8, LSM12, PRP43, SIP1, RSE1, MSL1, SEA4, CWC23, LSM8, NEM1, PRP40, SRP1, UBP3, SME1, ISY1, LSM5, CWC21, EST1, SNU23, CWC15, BUD13, CWC2, PRP42, PRP21,
PAB1, PRP8, CEF1, YRA1, MSL5, TIF4631, ULP2, KAP95, SPB4, CBF5, CBC2, NTR2, PRP3, CLF1, YJU2, LSM3, CUS1, URN1, PRP31, CWC27, NTC20, ASC1, PRP39, SNU13, PRP4,
SMD1, MUD1, MPT5, SYF1, LUC7, SNU66, LSM6, SPP382, LSM4, YSF3, STO1, CDC33, BRE5, DIB1, SNU71, PRP45, PRP11, EBS1, CCC1, YHC1, TLC1, LIN1, AIM4, BRR2, SWT21,
SMD3, YJR084W, PBP4, SRO9, LHP1, SYF2, SMD2, ECM2, YNL092W, BRR1, HSH155, CWC22, NHP2, CDC40, SNT309, SNU56, LEA1, GIS2, LSM7, PRP19, DHH1, SEH1, NAB2, SNP1, DED1,
NOG2, TAF12, PBP1, TGS1, PRP38, PRP46, AAR2, LSM2, CWC25, SNU114, PRP9, SMX3, PRP6, HSH49, SMX2, CCR4

Gene set: SMB1
